Urinary System Cancer
Homo sapiens, miEAA, HMDD precursor

microRNAs (3):
hsa-mir-10a, hsa-mir-145, hsa-mir-30d
